# SAFB (scaffold attachment factor B)

Organism: Homo sapiens
Source: ChEA3 tissue library, hematopoietic
Content: genes co-expressed with the factor in samples of this tissue

Co-expressed genes (300):
HNRNPM, HNRNPUL2, HNRNPUL1, HNRNPA2B1, TAF15, HNRNPUL2-BSCL2, PRR12, POLR2A, YBX1, KHSRP, CNOT3, LMNB1, SRRM2, PTBP1, ANP32A, HNRNPK, HNRNPA3, NUCLEOLIN, MTA1, ATXN2L, PRRC2A, CLPTM1, ATP2A2, EIF4G1, ILF3,
FUS, LMNB2, GTF2I, MAZ, YWHAG, EIF4H, HNRNPAB, UBTF, NEURL4, CHERP, U2AF2, SRSF1, DCAF15, PPP6R1, POM121, SCAF1, MTA2, CALM3, SRCAP, ERF, HNRNPD, KMT2D, PRPF19, TRIM28, ACIN1,
SNRNP70, ATP1A1, SERBP1, SENP3, TELO2, WDR5, NOP9, KDM5C, ANAPC2, RPL6, NACC1, ZNF768, SF3A2, HNRNPL, ATP13A1, ACTR2, PSMD3, CANX, HCFC1, CEP131, SART1, CHTF8, SRRT, FBXL19, ZBTB12,
NDOR1, PDIA3, KIFC1, CCAR2, PHRF1, SMARCB1, NELFB, SCRIB, SREBF2, DYNLL2, GANAB, CLUH, SEC61A1, MYH9, FKBP4, RALY, EIF5A, ZNF598, SF3A1, KHDRBS1, ZNF777, ARHGEF2, DNM2, HDGF, ATAD3A,
PCNX3, ARHGDIA, BAG6, CIC, SBF1, RBM42, TMEM259, MARK2, INTS1, AP3D1, SLC7A1, PPP1R9B, REXO1, EWSR1, ACTN4, MKI67, ANP32B, RAVER1, DOT1L, RAB35, GNB1, RPL22, LPCAT1, CSNK1G2, DNMT1,
USP5, RCC2, DDX54, SMARCA4, UPF1, DAZAP1, PFN1, EEF2, PPP3R1, PFKL, YKT6, WDR82, SCAF4, PBX2, TRAF7, EIF4A1, SDF4, INPPL1, KLF16, CLASRP, NCOR2, CCDC106, CTC-281F24.5, ARHGAP35, IDH2,
GATAD2A, SSRP1, NUMA1, CHD3, CSDE1, PCBP1, RTEL1, HMGA1, RAI1, H2AX, GLYR1, NOP53, FAM168B, HIRA, C1QBP, USP19, PSME3, RRS1, SH3BP5L, DEK, TFDP1, EIF4G2, FBL, ARF3, GSK3A,
CLSTN1, CARM1, TMEM102, SF1, NSMF, MYO9B, EIF3A, HASPIN, VCP, IPO7, AP1B1, LRP5, RACGAP1, NUCKS1, LRRC59, ABHD16B, NOTCH1, AKT1, SEC16A, FBRSL1, RPS2, ATN1, TACC3, LARP1, CFL1,
APH1A, SEPTIN9, TBC1D14, RAB7A, ZMIZ2, ZNF865, SREBF1, GRK2, CSK, PRPF8, ARHGAP11A, FASN, GRAMD4, SLC39A7, RPS17, RPL11, PPAN-P2RY11, ATP2A3, TUBB, ODC1, STIP1, RHOT2, DDX17, MSN, FZR1,
PRELID1, ZNF316, RASA3, DGCR2, RAPGEF1, PKN1, BRD2, CALR, TLE5, SYMPK, TPT1, TTYH3, BLTP2, ATXN7L3, MGAT4B, AJM1, TLN1, ABHD17A, PPP1R12C, NUP210, HSF1, BOP1, TTLL12, MTSS2, UBA1,
HUWE1, HSP90B1, ADAT3, ISY1-RAB43, EIF3C, ARFGAP1, TAOK2, RP11-958N24.1, ACTG1, CHMP4B, NUTM2D, RP4-816N1.8, HNRNPA0, RP11-343C2.11, PKD1P1, PRKDC, MTOR, MAF1, SPINDOC, CLCN7, TNRC18, PDAP1, CCNA2, EMD, ZNF664,
AP1S1, LASP1, SMG5, PNPLA6, ESRRA, CBFA2T3, LDB1, LRFN4, CBX8, POM121C, PPIA, NUTM2A, CDC37, AK2, SCYL1, TOMM20, TYMS, ZNF646, MAML1, PRKAR1A, FREY1, CAPN15, INO80E, AMDHD2, ZNF653
